# urethra clear cell adenocarcinoma

Organism: Homo sapiens
Source: Harmonizome dataset DISEASES Text-mining Gene-Disease Association Evidence Scores
Set type: disease
Association: gene-disease associations from automated text-mining of biomedical literature
Measurement: association by text-mining

Genes (14):
ANKRD28, FNDC3B, ARID2, ACP3, SMAD4, ZNF135, UPK3A, ALK, ATM, APP, KLK3, AMACR, SMUG1, PAX8
